GO term: tyrosyl-tRNA aminoacylation
Species: Sus scrofa
Database: Gene Ontology annotations
Description: The process of coupling tyrosine to tyrosyl-tRNA, catalyzed by tyrosyl-tRNA synthetase. The tyrosyl-tRNA synthetase is a class-I synthetase. The activated amino acid is transferred to the 2'-OH group of a tyrosine-accetping tRNA. The 2'-O-aminoacyl-tRNA will ultimately migrate to the 3' position via transesterification.
Identifier: GO:0006437
Parent terms: is a tRNA aminoacylation for protein translation
Aspect: biological process
Evidence codes: IEA electronic annotation

Genes annotated directly (2):
- YARS1 (tyrosyl-tRNA synthetase 1): involved in, IEA
- YARS2 (tyrosyl-tRNA synthetase 2): involved in, IEA
